Organism: Homo sapiens
Source: Harmonizome
Disease- or phenotype-causing gene mutations for heritable human diseases or phenotypes curated from biomedical publications

NPR2 (epiphyseal chondrodysplasia, miura type)
SLC12A6 (agenesis of the corpus callosum with peripheral neuropathy)
CDH23 (usher syndrome, type 1d)
ILDR1 (deafness, autosomal recessive 42)
SLC24A4 ([skin/hair/eye pigmentation 6, blue/green eyes])
RHAG (anemia, hemolytic, rh-null, regulator type)
B4GALT1 (congenital disorder of glycosylation, type iid)
RPGR (retinitis pigmentosa, x-linked, and sinorespiratory infections, with or without deafness)
AKAP10 ({cardiac conduction defect, susceptibility to})
TDP1 (spinocerebellar ataxia, autosomal recessive with axonal neuropathy)
ERCC6 ({macular degeneration, age-related, susceptibility to 5})
KIT (mast cell disease)
TRDN (ventricular tachycardia, catecholaminergic polymorphic, 5, with or without muscle weakness)
EXT3 (exostoses, multiple, type 3)
FCGR2B, GYPA, GYPB, GYPC, HBB, NOS2 ({malaria, resistance to})
VIM (cataract 30, pulverulent)
GATA1 (thrombocytopenia, x-linked, with or without dyserythropoietic anemia)
NECAP1 (?epileptic encephalopathy, early infantile, 21)
KLKB1 (fletcher factor deficiency)
PEX11B (peroxisome biogenesis disorder 14b)
KCNH2 (short qt syndrome 1)
TWIST1 (craniosynostosis, type 1)
HDC ({gilles de la tourette syndrome, susceptibility to})
TCL1A, TCL1B, TCL4 (leukemia/lymphoma, t-cell)
PLN (cardiomyopathy, familial hypertrophic, 18)
LTC4S (leukotriene c4 synthase deficiency; Leukotriene C4 synthase deficiency is an extremely rare fatal neurometabolic developmental disorder characterized clinically by muscular hypotonia, psychomotor retardation, failure to thrive, and microcephaly. (Orphanet Rare Disease Ontology, Orphanet_79507))
SF ([blood group, stoltzfus system])
XRCC3 ({melanoma, cutaneous malignant, 6})
ADGRV1 (febrile seizures, familial, 4)
KRT16 (pachyonychia congenita 1)

Collection: OMIM Gene-Disease Associations
